Organism: Homo sapiens
Source: Gene Ontology annotations
Aspect: biological process
Evidence codes: IBA biological aspect of ancestor; IEA electronic annotation

Genes annotated directly (2):
- SV2B (synaptic vesicle glycoprotein 2B): involved in, IBA; IEA
- KCNH1 (potassium voltage-gated channel subfamily H member 1): involved in, IBA

Genes annotated directly: involved in, IEA (14):
ADORA1, ATP2B3, CACNA1A, CACNA1D, CACNB2, CACNB4, CALB1, CALB2, CNR1, NPY, OSBPL2, P2RX1, P2RY1, TSPOAP1

GO term: regulation of presynaptic cytosolic calcium ion concentration
Any process that regulates the concentration of calcium in the presynaptic cytosol.
Identifier: GO:0099509
Synonyms: regulation of presynaptic cytosolic calcium levels
Parent terms: is a regulation of cytosolic calcium ion concentration; is a neuron cellular homeostasis
